FMN adenylyltransferase activity
Candida albicans SC5314, Gene Ontology annotations

Catalysis of the reaction: ATP + FMN = diphosphate + FAD.

Identifier: GO:0003919
Synonyms: ATP:FMN adenylyltransferase activity
Parent terms: is a adenylyltransferase activity
Aspect: molecular function
Evidence codes: IBA biological aspect of ancestor

Genes annotated directly (1):
- FAD1 (FMN adenylyltransferase): enables, IBA
